Organism: Homo sapiens
Source: DISEASES (Jensen lab), knowledge channel; confidence from 1 to 5

Genes annotated directly: confidence 5, MedlinePlus (4):
SMAD4 ACVRL1 ENG GDF2

Term: hereditary hemorrhagic telangiectasia
A vascular disease characterized by the presence of multiple arteriovenous malformations that lack intervening capillaries and result in direct connections between arteries and veins.
Identifier: DOID:1270
Synonyms: hereditary hemorrhagic telangiectasia of Rendu, Osler, and Weber; HHT; ORW Disease; Osler's disease; Osler disease; Osler-Rendu disease
Parent terms: is a autosomal dominant disease; is a telangiectasis; is a vascular hemostatic disease; is a Vascular Malformations
